# PMC5029635 F14

Organism: Homo sapiens
Source: Enrichr library PFOCR Pathways 2023
Set type: genes read from a pathway figure of a published paper
Resource: https://pfocr.wikipathways.org/

Genes (10):
- CCL5 (C-C motif chemokine ligand 5)
- FAS (Fas cell surface death receptor)
- IRF3 (interferon regulatory factor 3)
- FADD (Fas associated via death domain)
- CASP8 (caspase 8)
- CASP9 (caspase 9)
- CCL12
- CCL2 (C-C motif chemokine ligand 2)
- CASP3 (caspase 3)
- TRADD (TNFRSF1A associated via death domain)

Study: PMC5029635
